Organism: Schizosaccharomyces pombe
Source: Gene Ontology annotations
Aspect: biological process
Evidence codes: IC inferred by curator

Genes annotated directly (1):
- tgd1: involved in, IC

Further genes annotated to more specific terms (15):
- gpt1 (UDP-glucose--glycoprotein glucosyltransferase Gpt1)
- mpg2 (mannose-1-phosphate guanyltransferase)
- SPOM_SPAC1296.01C (phosphoacetylglucosamine mutase)
- uge1 (UDP-glucose 4-epimerase Uge1)
- pmm1 (phosphomannomutase Pmm1)
- SPOM_SPAC13C5.05C (N-acetylglucosamine-phosphate mutase)
- fyu1 (UTP-glucose-1-phosphate uridylyltransferase)
- gal10 (UDP-glucose 4-epimerase/aldose 1-epimerase Gal10)
- uap1 (UDP-N-acetylglucosamine diphosphorylase Uap1/Qri1(predicted))
- gal7 (galactose-1-phosphate uridylyltransferase Gal7)
- mpi1 (mannose-6-phosphate isomerase)
- ugp1 (UTP-glucose-1-phosphate uridylyltransferase)
- gfa1 (glutamine-fructose-6-phosphate transaminase)
- gna1 (glucosamine-phosphate N-acetyltransferase)
- mpg1 (mannose-1-phosphate guanyltransferase Mpg1)

GO term: nucleotide-sugar metabolic process
The cellular chemical reactions and pathways involving nucleotide-sugars, any nucleotide-carbohydrate in which the distal phosphoric residue of a nucleoside 5'-diphosphate is in glycosidic linkage with a monosaccharide or monosaccharide derivative.
Identifier: GO:0009225
Synonyms: nucleotide-sugar metabolism
Parent terms: is a nucleoside phosphate metabolic process; is a carbohydrate derivative metabolic process
Child terms with annotated genes: UDP-alpha-D-glucose metabolic process (3); UDP-N-acetylglucosamine metabolic process (5); nucleotide-sugar biosynthetic process (12); GDP-mannose metabolic process (4); UDP-D-galactose metabolic process (3)
